Organism: Rattus norvegicus
Source: Reactome, Enrichment Map gene sets
Note: members projected from human orthologs

Genes (582):
A1cf, Aaas, AABR07029195.1, AABR07060610.1, AC109542.1, Acin1, Adar, Adarb1, Adrm1, Akt1, Alyref, Anp32a, Apobec1, Apobec2, Apobec3, Apobec4, Aqr, Bcas2, Bms1, Bop1, Bud13, Bud23, Bud31, Bysl, C1d,
C3h9orf78, Cactin, Casc3, Ccdc12, Ccnh, Cdc40, Cdc5l, Cdk7, Cherp, Chtop, Clns1a, Clp1, Cpsf1, Cpsf2, Cpsf3, Cpsf4, Cpsf6, Cpsf7, Crnkl1, Csnk1d, Csnk1e, Cstf1, Cstf2, Cstf2t, Cstf3,
Ctnnbl1, Cwc15, Cwc22, Cwc25, Dcaf13, Dcp1a, Dcp1b, Dcp2, Dcps, Ddx20, Ddx21, Ddx23, Ddx39a, Ddx39b, Ddx41, Ddx42, Ddx46, Ddx47, Ddx49, Ddx5, Ddx52, Ddx6, Dhx15, Dhx35, Dhx37,
Dhx38, Dhx8, Dhx9, Dis3, Edc3, Edc4, Eftud2, Eif4a1, Eif4a2, Eif4a3, Eif4e, Eif4g1, Elavl1, Emg1, ENSRNOG00000068086, Ercc2, Ercc3, Eri1, Etf1, Exosc1, Exosc10, Exosc2, Exosc3, Exosc4, Exosc5,
Exosc6, Exosc7, Exosc8, Exosc9, Fam32a, Fam50a, Fau, Fbl, Fcf1, Fip1l1, Ftsj3, Fus, Fyttd1, Gemin2, Gemin4, Gemin5, Gemin6, Gemin7, Gemin7l1, Gemin8, Gle1, Gnl3, Gpatch1, Gspt1, Gspt2,
Gtf2f1, Gtf2f2, Gtf2h1, Gtf2h2, Gtf2h3, Gtf2h5, Hbs1l, Hnrnpa1, Hnrnpa2b1, Hnrnpc, Hnrnpd, Hnrnpf, Hnrnph1, Hnrnph2, Hnrnpk, Hnrnpl, Hnrnpr, Hnrnpr-ps2, Hnrnpu, Hspa1a, Hspa1b, Hspa8, Hspb1, Htatsf1, Ik,
Imp4, Isg20l2, Isy1, Khsrp, Krr1, Las1l, Leng1, LOC100910714, LOC100911361, LOC102551819, LOC120093247, LOC120097744, LOC120098305, LOC134480579, Lsm1, Lsm10, Lsm11, Lsm2, Lsm3, Lsm4, Lsm5, Lsm6, Lsm7, Lsm8, Ltv1,
Luc7l3, Magoh, Magohb, Mapkapk2, Mettl14, Mettl3, Mfap1al1, Mnat1, Mphosph10, Mphosph6, Mtrex, Ncbp1, Ncbp2, Ndc1, Nip7, Nkap, Nob1, Noc4l, Nol11, Nol6, Nol9, Nop14, Nop56, Nop58, Nsrp1,
Nt5c3b, Nucleolin, Nudt21, Nup107, Nup133, Nup153, Nup155, Nup160, Nup188, Nup205, Nup210, Nup214, Nup35, Nup37, Nup42, Nup43, Nup50, Nup54, Nup58, Nup62, Nup85, Nup88, Nup93, Nup98, Nxf1,
Nxf2, Nxf5, Nxf7, Nxt1, Pabpc1, Pabpn1, Paip1, Pan2, Pan3, Papola, Papolg, Parn, Patl1, Pcbp1, Pcbp2, Pcf11, Pdcd11, Pdcd7, Pelp1, Pes1, Phf5a, Plrg1, Pnn, Pno1, Pnrc2,
Poldip3, Polr2a, Polr2b, Polr2c, Polr2d, Polr2e, Polr2f, Polr2g, Polr2i, Polr2j, Pom121, Ppih, Ppil1, Ppil2, Ppil3, Ppil4, Ppp2ca, Ppp2r1a, Ppp2r2a, Ppwd1, Pqbp1, Prcc, Prkca, Prkcd, Prkrip1,
Prmt5, Prpf18, Prpf19, Prpf3, Prpf31, Prpf38a, Prpf4, Prpf40a, Prpf4b, Prpf6, Prpf8, Psma1, Psma2, Psma3, Psma4, Psma5, Psma6, Psma7, Psmb1, Psmb2, Psmb3, Psmb4, Psmb5, Psmb6, Psmb6l1,
Psmb7, Psmc1, Psmc2, Psmc3, Psmc4, Psmc5, Psmc6, Psmd1, Psmd11, Psmd12, Psmd13, Psmd14, Psmd2, Psmd3, Psmd6, Psmd7, Psmd8, Ptbp1, Puf60, Pwp2, Qng1, Rae1, Ranbp2, Rbm10, Rbm17,
Rbm22, Rbm25, Rbm25l1, Rbm26, Rbm27, Rbm39, Rbm42, Rbm5, Rbm7, Rbm8a, Rbmx, Rbmx2, Rcl1, Riok1, Riok2, Riok3, Rngtt, Rnmt, Rnpc3, Rnps1, Rpl10, Rpl10a, Rpl10l, Rpl11, Rpl12,
Rpl12-ps2, Rpl12l2, Rpl13, Rpl13a, Rpl14, Rpl15, Rpl17, Rpl18, Rpl18a, Rpl19, Rpl22, Rpl22l1, Rpl23, Rpl23al1, Rpl24, Rpl26, Rpl27, Rpl27a, Rpl27al3, Rpl28, Rpl29, Rpl3, Rpl30, Rpl31, Rpl32,
Rpl34, Rpl35, Rpl35al8, Rpl36a, Rpl36al1, Rpl36l3, Rpl37, Rpl38, Rpl39, Rpl39l1, Rpl3l, Rpl4, Rpl5, Rpl6, Rpl7, Rpl7a, Rpl8, Rpl9, Rpl9l2, Rplp0, Rplp1, Rplp2, Rpp14, Rpp25, Rpp30,
Rpp38, Rpp40, Rps10, Rps11, Rps12l8, Rps13, Rps14, Rps15, Rps15a, Rps16, Rps17, Rps18, Rps19, Rps2, Rps20, Rps21, Rps23, Rps24, Rps25, Rps26, Rps26-ps13, Rps27, Rps27a, Rps27l, Rps28,
Rps29, Rps3, Rps3a, Rps4x, Rps4x-ps13, Rps5, Rps6, Rps7, Rps8, Rps9, Rpsa, Rrp36, Rrp7a, Rrp9, Sap18, Sarnp, Sart1, Sde2, Sec13, Senp3, Set, Sf1, Sf3a1, Sf3a2, Sf3a3,
Sf3b1, Sf3b2, Sf3b3, Sf3b4, Sf3b5, Skic2, Skic3, Skic8, Slbp, Slu7, Smg1, Smg5, Smg6, Smg7, Smg8, Smg9, Smn1, Smndc1, Smu1, Snip1, Snrnp200, Snrnp25, Snrnp27, Snrnp35, Snrnp40,
Snrnp48, Snrnp70, Snrpa, Snrpa1, Snrpb, Snrpc, Snrpd1, Snrpd2, Snrpd3, Snrpe, Snrpf, Snrpg, Snrpn, Snu13, Snupn, Snw1, Srrm1, Srrm2, Srrt, Srsf1, Srsf10, Srsf11, Srsf12, Srsf19, Srsf2,
Srsf3, Srsf5, Srsf7, Srsf9, Steep1, Sugp1, Supt5h, Syf2, Sympk, Tbl3, Tcerg1, Tex10, Tgs1, Thoc2, Thoc3, Thoc5, Thoc6, Thoc7, Tnfsf13, Tnpo1, Tpr, Tra2b, Tsr1, U2af1, U2af1l4,
U2af2, U2surp, Ubb, Ubbl1, Ubc, Ubl5, Upf1, Upf2, Upf3a, Upf3b, Usp39, Utp11, Utp14a, Utp15, Utp18, Utp20, Utp25, Utp3, Utp4, Utp6, Wbp11, Wbp4, Wdr12, Wdr18, Wdr3,
Wdr36, Wdr43, Wdr46, Wdr70, Wdr75, Wdr77, Wdr82, Wtap, Xab2, Xpo1, Xrn1, Xrn2, Ybx1, Yju2, Yrdc, Ythdc1, Ythdc2, Ywhab, Ywhaz, Zc3h18, Zc3h3, Zc3h4, Zcchc8, Zcrb1, Zfc3h1,
Zfp36, Zfp36l1, Zfp473, Zfp830, Zmat2, Zmat5, Zrsr2

Pathway: Metabolism of RNA
Identifier: R-RNO-8953854.1
